Organism: Mus musculus
Source: MSigDB 2026.2.Mm, Mammalian Phenotype Ontology

Members (24):
Ghr Ces1d Lcat Tlr2 Angptl4 Mgat4b Soat2 Apob Apoc3 Samd1 Angptl3 Mogat2 Nr0b2 Lpin1 Malrd1 Mttp Pon2 Sec14l2 Mir122 Gpr82 Prkar2b Apoa1 Adipor2 Apoe

Gene set: MP_DECREASED_CIRCULATING_VLDL_CHOLESTEROL_LEVEL
reduced amount in the blood of the lipoprotein:cholesterol complex that transports triglycerides from the intestine and liver to muscle and adipose tissue
Exact source: MP:0005146
